Organism: Rattus norvegicus
Source: Gene Ontology annotations
Aspect: biological process
Evidence codes: IBA biological aspect of ancestor; IEA electronic annotation; ISO sequence orthology

Genes annotated directly (2):
- Ace2 (angiotensin converting enzyme 2): involved in, IEA; ISO
- Cltrn: acts upstream of or within, ISO | involved in, IBA

Further genes annotated to more specific terms (35):
Slc17a8, Adora2a, Slc38a3, Ntsr1, Syt4, Grin2b, Slc12a2, Slc6a1, Ptger2, Cck, Psen1, Avp, Gabbr1, Slc36a2, Kmo, Slc7a5, Grik1, Dpysl2, Htr2c, Agt, Snap25, Arhgef11, P2rx7, Avpr1b, Arl6ip1,
Trh, Htr6, Ptgs2, Avpr1a, Stxbp1, Rab3gap1, Abat, Dtnbp1, Nr3c1, Itgb1

GO term: positive regulation of amino acid transport
Any process that activates, maintains or increases the frequency, rate or extent of the directed movement of amino acids into, out of or within a cell, or between cells, by means of some agent such as a transporter or pore.
Identifier: GO:0051957
Synonyms: positive regulation of amino acid transmembrane transport; up regulation of amino acid transport; up-regulation of amino acid transport; upregulation of amino acid transport
Parent terms: is a positive regulation of amine transport; is a regulation of amino acid transport
Regulates: positively regulates amino acid transport
Child terms with annotated genes: positive regulation of L-glutamate import across plasma membrane (5); positive regulation of glutamate secretion (19); positive regulation of gamma-aminobutyric acid secretion (7); positive regulation of glycine import across plasma membrane (1); positive regulation of proline import across plasma membrane (2); positive regulation of aspartate secretion (2); positive regulation of L-lysine import across plasma membrane (1); positive regulation of L-leucine import across plasma membrane (1); positive regulation of L-arginine import across plasma membrane (1); positive regulation of glutamine transport (1)
